negative regulation of connective tissue replacement involved in inflammatory response wound healing
Gallus gallus, Gene Ontology annotations

Any process that stops, prevents or reduces the frequency, rate or extent of wound healing connective tissue replacement, which may be replaced with fibrotic material, that occurs as part of an inflammatory response.

Identifier: GO:1904597
Synonyms: down regulation of connective tissue replacement involved in inflammatory response wound healing; down-regulation of connective tissue replacement involved in inflammatory response wound healing; downregulation of connective tissue replacement involved in inflammatory response wound healing
Parent terms: is a negative regulation of connective tissue replacement
Regulates: negatively regulates connective tissue replacement involved in inflammatory response wound healing
Aspect: biological process
Evidence codes: IEA electronic annotation

Genes annotated directly (1):
- ABI3BP (ABI family member 3 binding protein): involved in, IEA
